Organism: Gallus gallus
Source: Gene Ontology annotations
Aspect: biological process
Evidence codes: IBA biological aspect of ancestor; IEA electronic annotation

Genes annotated directly (3):
- CHRD (chordin): involved in, IEA
- NOG (noggin): involved in, IEA
- NSMF (NMDA receptor synaptonuclear signaling and neuronal migration factor): involved in, IEA

Genes annotated directly: involved in, IBA (5):
MAPKAPK3, NCDN, CAMK2G, CAMK2D, ARC

Further genes annotated to more specific terms (14):
- APP (amyloid beta precursor protein)
- FMR1 (Fragile X messenger ribonucleoprotein 1)
- FXR1 (FMR1 autosomal homolog 1)
- NETO1 (neuropilin and tolloid like 1)
- NEURL1 (neuralized E3 ubiquitin protein ligase 1)
- RAB3A (RAB3A, member RAS oncogene family)
- SHISA6 (shisa family member 6)
- SHISA8 (shisa family member 8)
- SHISA9 (shisa family member 9)
- SLC4A10 (solute carrier family 4 member 10)
- SLC8A2 (solute carrier family 8 member A2)
- SYNGR1 (synaptogyrin 1)
- SYNPO (synaptopodin)
- SYT4 (synaptotagmin 4)

GO term: regulation of neuronal synaptic plasticity
A process that modulates neuronal synaptic plasticity, the ability of neuronal synapses to change as circumstances require. They may alter function, such as increasing or decreasing their sensitivity, or they may increase or decrease in actual numbers.
Identifier: GO:0048168
Parent terms: is a regulation of synaptic plasticity
Child terms with annotated genes: regulation of long-term neuronal synaptic plasticity (7); regulation of short-term neuronal synaptic plasticity (8)
